Organism: Homo sapiens
Source: DSigDB
Evidence: ChEMBL activity

Targets (1):
- HSD17B10 (hydroxysteroid 17-beta dehydrogenase 10): Potency 31622.8 nM; Potency 39810.7 nM

Compound: 2-aminobenzoic acid
